Organism: Homo sapiens
Source: Enrichr library ARCHS4 IDG Coexp
Set type: genes whose expression correlates most with the named gene across public RNA-seq samples
Resource: http://amp.pharm.mssm.edu/archs4

Genes (299):
SPTBN2, SRCIN1, SYNGR1, DCTN1, CASKIN1, ATP13A2, ATP2B2, MAPK8IP2, PPFIA4, NCDN, FBXO41, PPFIA3, CORO2B, MAP1A, SYP, NYAP1, PHYHIP, ATP1A2, CELF3, KCNJ9, KCNC3, MAG, AK5, PNMA3, GIT1,
CA11, ATN1, GRIN1, NACC2, CHST1, NGEF, ASTN1, CHD5, B4GAT1, SEPTIN4, LRTM2, CAMKK2, CCK, ANKRD24, SEPTIN5, NDRG2, DOCK3, GRIN2C, HPCAL4, ENHO, CAMK2N1, GPRIN1, PACSIN1, TMOD2, ARNT2,
DIRAS1, UNC13A, SLC25A23, ATP1A3, ABHD8, CERS1, DNAJC6, KCNT1, RPH3A, DKK3, LMTK1, KCNJ10, YWHAG, TMEM130, RP5-1187M17.10, GPR162, DNM1, HPCA, NRXN2, NRSN2, NSMF, GNAO1, KIFC2, MGAT3, SEZ6L2,
B4GALNT4, CADM3, GABBR1, CLSTN3, APBA2, CTNND2, JPH4, RAPGEF4, ELFN2, LRP3, SLC12A5, LRRC4B, SCAMP5, NXPH3, SLC25A22, TOM1L2, CABP1, PCSK1N, STX1B, SNAP91, OLFM2, UNC5A, SV2A, RUNDC3A, TMEM59L,
VXN, KBTBD11, CPLX2, ATP2B3, ATP1B2, CALM3, RAB6B, BSN, IQSEC3, GAS7, MGAT5B, DNAJB2, KCNS1, SPARCL1, PIP4K2B, THRA, MTSS2, LYNX1, AC255361.1, BRSK1, APC2, DAB2IP, TEF, TUBB4A, PDXP,
CHN1, RBFOX1, MEGF8, KIF3C, RNF208, ASPNAT, RAB3A, CAMK2A, CLSTN1, PRR36, SNCB, REEP2, SCN2B, PCDHGC5, PDZD4, PRRT2, SLC6A7, MPPED1, CALM1, HAPLN4, NRGN, CDH22, KCNH3, FBXO2, SLC17A7,
CLIP3, SMIM10L2A, SHANK1, VAMP2, CALY, CADM4, CEND1, GPRC5B, ATP6V0E2, SEPTIN3, SULT4A1, OPCML, ADORA1, MCF2L, CACNG7, GALNT17, GABRD, KNDC1, SMIM43, KIF5A, PHF24, TMEM151B, CACNG3, EPB41L1, SEPTIN8,
CELSR2, VSNL1, MAPT, RIMS4, CNTNAP1, RAP1GAP, TTBK1, CLIP2, PNMA8B, MAPK8IP3, MAPK11, KCNQ2, DLGAP1, MAP3K10, SYNGR3, B3GAT1, SLC6A17, TNPO2, ARHGEF25, STXBP1, ABCA2, PKD1, HSPA12A, LMTK3, HCN2,
SLC8A2, PALM, ATP9A, SYNGAP1, IDS, PIP5K1C, CDK5R2, APBA1, FAIM2, OLFM1, TPPP, NDRG4, JPH3, SNPH, SYT1, ADAM11, LGI3, DDN, CRTC1, KIF1A, ADCY1, NSG2, NAPB, NPTXR, PRKAR1B,
NDFIP1, PITPNM3, IQSEC2, ACAP3, SNAP25, ABR, YWHAH, APLP1, APP, SOHLH1, PSD, MAPK8IP1, SV2B, FAM219A, EVI5L, PLEKHB1, AGAP2, STMN3, NPTX1, CHRM1, RASGRF1, PRRT1, CAMK2B, ADGRL1, SHC3,
CPLX1, DLGAP3, GNB1, MAPRE3, PAQR6, SPTAN1, NCS1, RUSC2, PDE2A, DUSP8, PTGDS, ENC1, PPP3R1, FAM131B, KCNJ4, CTIF, PIANP, CTXN1, PPP2R2C, SPTBN4, SLC22A17, ARHGDIG, BRSK2, SYN2, SYN1,
FAM168A, RIMS3, ARHGEF4, IGSF8, KLC2, KIAA0513, SYT11, STX1A, GDI1, KCNA2, APBB1, ADGRB1, FAM163B, PRKCZ, NLGN2, ENO2, MTURN, CPNE6, TMEM151A, AGAP3, MAPK4, RTN3, DIRAS2, PI4KA

Gene list: ADGRB2 IDG GPCR ARCHS4 coexpression
